Organism: Homo sapiens
Source: KEA3, PhosphoNetworks.rawKSI library
Content: substrates found on protein microarrays (PhosphoNetworks)

Substrates (49):
- AIG1 (androgen induced 1)
- AIRE (autoimmune regulator)
- ASAP2 (ArfGAP with SH3 domain, ankyrin repeat and PH domain 2)
- CAMKK1 (calcium/calmodulin dependent protein kinase kinase 1)
- CBL (Cbl proto-oncogene)
- CHGB (chromogranin B)
- CSRP1 (cysteine and glycine rich protein 1)
- CSRP3 (cysteine and glycine rich protein 3)
- CTTN (cortactin)
- EIF4A3 (eukaryotic translation initiation factor 4A3)
- EIF4H (eukaryotic translation initiation factor 4H)
- EXOSC7 (exosome component 7)
- GATA3 (GATA binding protein 3)
- GPBP1L1 (GC-rich promoter binding protein 1 like 1)
- HLCS (holocarboxylase synthetase)
- KHDC4 (KH domain containing 4, pre-mRNA splicing factor)
- KHDRBS1 (KH RNA binding domain containing, signal transduction associated 1)
- KHDRBS3 (KH RNA binding domain containing, signal transduction associated 3)
- LAS1L (LAS1 like ribosome biogenesis factor)
- LRRFIP1 (LRR binding FLII interacting protein 1)
- LZTS3 (leucine zipper tumor suppressor family member 3)
- METTL3 (methyltransferase 3, N6-adenosine-methyltransferase complex catalytic subunit)
- MTA1 (metastasis associated 1)
- MYRF (myelin regulatory factor)
- NCBP2 (nuclear cap binding protein subunit 2)
- NDUFB4 (NADH:ubiquinone oxidoreductase subunit B4)
- NEK3 (NIMA related kinase 3)
- NEUROD1 (neuronal differentiation 1)
- OTUD7B (OTU deubiquitinase 7B)
- PAGE4 (PAGE family member 4)
- PDCD5 (programmed cell death 5)
- POLD4 (DNA polymerase delta 4, accessory subunit)
- POP7 (POP7 ribonuclease P/MRP subunit)
- PRMT8 (protein arginine methyltransferase 8)
- RBPMS (RNA binding protein, mRNA processing factor)
- RUVBL1 (RuvB like AAA ATPase 1)
- SNUPN (snurportin 1)
- SPAG7 (sperm associated antigen 7)
- SSX2 (SSX family member 2)
- SSX3 (SSX family member 3)
- TBC1D10B (TBC1 domain family member 10B)
- TBX20 (T-box transcription factor 20)
- TOX (thymocyte selection associated high mobility group box)
- UBXN1 (UBX domain protein 1)
- WDR45B (WD repeat domain 45B)
- ZDHHC5 (zDHHC palmitoyltransferase 5)
- ZHX1 (zinc fingers and homeoboxes 1)
- ZNF428 (zinc finger protein 428)
- ZNF784 (zinc finger protein 784)

Kinase: ABL2 (ABL proto-oncogene 2, non-receptor tyrosine kinase)
